# Klatskin's tumor

Organism: Xenopus tropicalis
Source: Alliance of Genome Resources disease annotations
Evidence codes: IEA electronic annotation

An intrahepatic cholangiocarcinoma arising near or at the confluence of the right and left hepatic ducts.

Associated genes (5):
- arid1a (AT-rich interaction domain 1A): implicated via orthology, IEA based on ARID1A (Hsa)
- gata6 (GATA binding protein 6): implicated via orthology, IEA based on GATA6 (Hsa)
- kmt2c (lysine methyltransferase 2C): implicated via orthology, IEA based on KMT2C (Hsa)
- kras (KRAS proto-oncogene, GTPase): implicated via orthology, IEA based on KRAS (Hsa)
- prex2 (phosphatidylinositol-3,4,5-trisphosphate-dependent Rac exchange factor 2): implicated via orthology, IEA based on PREX2 (Hsa)

Identifier: DOID:4927
Synonyms: hilar cholangiocarcinoma; hilar cholangiocarcinomas; hilar cholangiocellular carcinoma; Klatskin's tumour; Klatskins tumor; Klatskin tumor
Parent terms: is a intrahepatic cholangiocarcinoma
